Organism: Rattus norvegicus
Source: miEAA, MNDR precursor

microRNAs (1):
rno-let-7g

microRNA set: Myocardial injury
